Set: ZNF512 human tf ARCHS4 coexpression
Species: Homo sapiens
Database: Enrichr library ARCHS4 TFs Coexp
Set type: genes whose expression correlates most with the named gene across public RNA-seq samples
Resource: http://amp.pharm.mssm.edu/archs4

Genes (299):
AASDHPPT ABHD16A AC004381.8 AC005779.2 AC010547.9 AC027682.1 AC090958.5 AC092835.2 AC093724.2 AC108868.3 AC108938.5 AC131097.4 AC133644.3 AC213203.1 AC243587.1 ACSM3 ACTR10 ACTR1A AF011889.5 AL365273.1 ALK ALX3 ANKRD62P1 ASRGL1 ATAT1
ATE1OSP ATP5PBP5 ATXN10 BEX1 BEX2 BEX4 BMS1P2 BMS1P3 BMS1P4 BMS1P7 BP-2171C21.2 BRD10 BRD3OS BTF3L4 BTF3L4P2 CACFD1 CAMKMT CASP8AP2 CCDC42 CCP110 CD99P1 CDRT15 CENPBD1P CEP170 CEP170P1
CH17-478G19.2 CHTOP CLSTN2 CMAS CNOT10 CNOT8 CR848007.2 CRMP1 CSPG4P10 CSPG4P11 CSPG4P13 CSPG4P5 CTD-2012J19.1 CTD-2104P17.1 CTD-2285G11.1 CTD-2547E10.6 DEFB109A DEFB109D DNM1P51 DPYSL5 DUSP12 DUSP8P5 DUXAP7 EIF3EP1 ENPP7P2
ENPP7P4 ERVK3-1 ESF1 FAM163A FAM197Y2 FAM241B FAM91A3P FBXO21 FBXW11P1 FEZ1 FGF9 FNBP1L FXYD6 FZD3 GABRG2 GFOD3P GJA9 GLUD1P2 GLUD1P3 GLUD1P6 GNG2 GOLGA8M GPAA1P1 GPRASP2 GS1-259H13.13
GS1-600G8.4 GSTA4 GSTM3 H3-7 HAND2 HAPSTR1 HCG9P5 HDAC2 HMGN2P5 IFITM4P INA IP6K2 ITFG1 JPT1 KDM5B KIZ KLC1 LIG4 LINC00674 LMOD1 MACROH2A2 MAGED2 MAGED4B MAPK10 MARCHF6
MATCAP2 MKRN2 MLLT11 MRPL35P3 MRPL46 MRPS31P4 MTCO1P18 NARF NBPF1 NMT2 NREP NUP210P3 OR2A1 OR2A20P OR2A42 OR2A9P OR2C3 PAFAH1B3 PAIP2 PALM2AKAP2 PARGP1 PCBP2 PCDHB2 PDPK2P PDXDC2P
PDZK1P1 PFN1P3 PFN1P6 PFN2 PGBD4P3 PHOX2A PIRT PJA1 PNMA8A POGLUT2 POLR3E PPP1R2 PPP1R2P1 PPP1R9A PPP2R2D PRIM2 PRPH PRPSAP2 PRSS51 PSMC1P1 PSPHP1 PTCHD3P1 RAB6A RHOXF1P1 RIMKLB
RNASE4 RP11-106M3.2 RP11-119F19.4 RP11-1221G12.2 RP11-1223D19.1 RP11-1223D19.2 RP11-123K3.4 RP11-141C7.2 RP11-141C7.5 RP11-17M15.2 RP11-231C14.6 RP11-23J9.6 RP11-23J9.7 RP11-266K4.1 RP11-274B21.13 RP11-303G3.6 RP11-335G20.7 RP11-33B1.1 RP11-343C2.7 RP11-343C2.9 RP11-346J10.2 RP11-346M5.1 RP11-369J21.13 RP11-382B18.5 RP11-392E22.5
RP11-397G17.1 RP11-403I13.9 RP11-403P17.5 RP11-43F13.1 RP11-452J6.2 RP11-453E17.3 RP11-458D21.5 RP11-495P10.10 RP11-505K9.4 RP11-508N22.9 RP11-50E11.2 RP11-51L5.3 RP11-553K23.2 RP11-574E24.3 RP11-815J4.6 RP11-84A14.6 RP11-885B4.2 RP11-903H12.5 RP11-96C23.11 RP3-465N24.5 RP4-614O4.11 RP5-937E21.8 RP5-961K14.1 RPF2 RPF2P1
RPL21P23 RTN1 RTN3 SARAF SCAMP1 SCMH1 SDHAP1 SEPTIN7 SERINC1 SLC30A5 SLITRK1 SMURF2P1 SNX18P26 SOX11 SP9 SPDYE2B SPTLC1P1 STMN1 STRIP1 SUPT7L SYNJ2BP-COX16 SYT11 TAF7 TCTN2 TEX21P
TIA1 TMEM169 TMEM35A TMTC4 TNPO3 TPGS2 TRAPPC11 TRO TSC22D1 TSPAN3 TTC9B TUBA1A TUBB2B TULP4 UBE2Q2P6 UBE2QL1 UBE2V2 UBXN8 UCHL1 UCN ULBP2 USP11 USP30 VDAC1P3 VDAC1P7
VPS11 WFIKKN2 XX-FW81066F1.2 YTHDF3 YWHAQ ZBTB45P1 ZC4H2 ZCCHC12 ZFP90 ZFP92 ZIK1 ZNF133 ZNF148 ZNF251 ZNF260 ZNF280C ZNF454 ZNF518A ZNF624 ZNF705A ZNF761 ZNF790 ZNF8-ERVK3-1 ZNRF2P2
